Organism: Canis lupus familiaris
Source: Gene Ontology annotations
Aspect: biological process
Evidence codes: IEA electronic annotation

Genes annotated directly (1):
- TCF4 (transcription factor 4): involved in, IEA

Further genes annotated to more specific terms (86):
- A0A8I3MMK0
- A0A8I3N4M9
- A0A8I3NBW8
- A0A8I3NNQ0
- A0A8I3NVP5
- A0A8I3NWY3
- A0A8I3NXI1
- A0A8I3PF49
- A0A8I3PFA5
- A0A8I3PM98
- A0A8I3PMJ3
- A0A8I3PWE4
- A0A8I3Q3X7
- A0A8I3RYZ5
- A0A8I3RZF2
- ATAD2 (ATPase family AAA domain containing 2)
- ATAD2B (ATPase family AAA domain containing 2B)
- BDP1 (B double prime 1, subunit of RNA polymerase III transcription initiation factor IIIB)
- BRF1 (BRF1 RNA polymerase III transcription initiation factor subunit)
- BRF2 (BRF2 RNA polymerase III transcription initiation factor subunit)
- CDC45 (cell division cycle 45)
- CDT1 (chromatin licensing and DNA replication factor 1)
- CHAF1A
- CHAF1B
- CHRAC1 (chromatin accessibility complex subunit 1)
- DAXX (death domain associated protein)
- DMC1 (DNA meiotic recombinase 1)
- DNAJC9 (DnaJ heat shock protein family (Hsp40) member C9)
- DR1 (down-regulator of transcription 1)
- ESR1 (estrogen receptor 1)
- GRWD1 (glutamate rich WD repeat containing 1)
- GTF2B (general transcription factor IIB)
- GTF2E1 (general transcription factor IIE subunit 1)
- GTF2E2 (general transcription factor IIE subunit 2)
- GTF2H5 (general transcription factor IIH subunit 5)
- H1-0 (H1.0 linker histone)
- H1-1 (H1.1 linker histone, cluster member)
- H1-10 (H1.10 linker histone)
- H1-2 (H1.2 linker histone, cluster member)
- H1-3 (H1.3 linker histone, cluster member)
- H1-4 (H1.4 linker histone, cluster member)
- H1-5 (H1.5 linker histone, cluster member)
- H1-6 (H1.6 linker histone, cluster member)
- H1-8 (H1.8 linker histone)
- H3C4 (H3 clustered histone 4)
- HP1BP3 (heterochromatin protein 1 binding protein 3)
- KAT6A (lysine acetyltransferase 6A)
- KAT6B (lysine acetyltransferase 6B)
- LOC119867697 (histone H4)
- LOC119868772 (testis-specific Y-encoded protein 4-like)
- LOC119868780 (uncharacterized LOC119868780)
- LOC119877881 (histone H3.1)
- MACROH2A2 (macroH2A.2 histone)
- NAP1L1
- NAP1L4
- NAP1L5
- NFKBIZ (NFKB inhibitor zeta)
- RAD51 (RAD51 recombinase)
- RAD51C (RAD51 paralog C)
- RAD52 (RAD52 homolog, DNA repair protein)
- SART3 (spliceosome associated factor 3, U4/U6 recycling protein)
- SET (SET nuclear proto-oncogene)
- SHPRH (SNF2 histone linker PHD RING helicase)
- SMARCB1 (SWI/SNF related, matrix associated, actin dependent regulator of chromatin, subfamily b, member 1)
- SOX9 (SRY-box transcription factor 9)
- SPTY2D1 (SPT2 chromatin protein domain containing 1)
- TAF1 (TATA-box binding protein associated factor 1)
- TAF10 (TATA-box binding protein associated factor 10)
- TAF11 (TATA-box binding protein associated factor 11)
- TAF12 (TATA-box binding protein associated factor 12)
- TAF1B (TATA-box binding protein associated factor, RNA polymerase I subunit B)
- TAF1C (TATA-box binding protein associated factor, RNA polymerase I subunit C)
- TAF2 (TATA-box binding protein associated factor 2)
- TAF3 (TATA-box binding protein associated factor 3)
- TAF4 (TATA-box binding protein associated factor 4)
- TAF5 (TATA-box binding protein associated factor 5)
- TAF6 (TATA-box binding protein associated factor 6)
- TAF6L (TATA-box binding protein associated factor 6 like)
- TAF7 (TATA-box binding protein associated factor 7)
- TAF7L (TATA-box binding protein associated factor 7 like)
- TAF8 (TATA-box binding protein associated factor 8)
- TAF9 (TATA-box binding protein associated factor 9)
- TBP (TATA-box binding protein)
- TSPYL2 (TSPY like 2)
- TSPYL5 (TSPY like 5)
- ZSWIM7 (zinc finger SWIM-type containing 7)

GO term: protein-DNA complex assembly
The aggregation, arrangement and bonding together of proteins and DNA molecules to form a protein-DNA complex.
Identifier: GO:0065004
Synonyms: DNA-protein complex assembly
Parent terms: is a protein-containing complex assembly; is a protein-DNA complex organization
Child terms with annotated genes: DNA recombinase assembly (5); nucleotide-excision repair, preincision complex assembly (1); nucleosome assembly (46); transcription preinitiation complex assembly (32); DNA replication preinitiation complex assembly (2)
